Organism: Homo sapiens
Source: miEAA, GO Annotations indirect mature

microRNAs (22):
hsa-miR-124-3p hsa-miR-579-3p hsa-miR-598-5p hsa-miR-8485 hsa-miR-603 hsa-miR-664b-3p hsa-miR-4446-5p hsa-miR-8088 hsa-miR-216b-3p hsa-miR-224-5p hsa-miR-34a-5p hsa-miR-26b-5p hsa-miR-205-5p hsa-miR-5006-3p hsa-miR-1250-3p hsa-miR-367-5p hsa-miR-4755-5p hsa-miR-153-5p hsa-miR-5696 hsa-miR-218-5p hsa-miR-3124-3p hsa-miR-503-5p

microRNA set: cellular response to magnesium ion (GO:0071286)
